# protein localization to chromatin

Organism: Homo sapiens
Source: Harmonizome dataset GO Biological Process Annotations 2023
Set type: biological process
Association: gene-biological process associations from curated gene annotations
Measurement: association by literature curation

Any process in which a protein is transported to, or maintained at, a part of a chromosome that is organized into chromatin. (Gene Ontology, GO_0071168)

Genes (32):
CENPA, SGF29, ESR1, LEMD2, TONSL, ZMYND8, WBP2, LEF1, PLK1, RAD21, FAM47E, CTCFL, MRNIP, CHMP7, APLF, LRWD1, MSH2, TASOR, H1-5, MACROH2A2, PPHLN1, WAPL, H2AC8, H2BC11, RUVBL2,
MCM8, H4C9, PARP1, MACROH2A1, MMS22L, MCM9, NIPBL

Link: http://amigo.geneontology.org/amigo/term/GO_0071168
